# respiratory chain complex I

Organism: Dictyostelium discoideum
Source: Gene Ontology annotations
Aspect: cellular component
Evidence codes: IBA biological aspect of ancestor; IEA electronic annotation; ISS sequence or structural similarity

Respiratory chain complex I is an enzyme of the respiratory chain. It consists of several polypeptide chains and is L-shaped, with a horizontal arm lying in the membrane and a vertical arm that projects into the matrix. The electrons of NADH enter the chain at this complex.

Genes annotated directly (8):
- DDB_G0274311 (GRIM-19 domain-containing protein): part of, IBA; IEA
- DDB_G0279939 (hypothetical protein): part of, IEA
- DDB_G0281033 (hypothetical protein): part of, IEA
- DDB_G0288971 (hypothetical protein): part of, IEA
- ndufa12 (NADH dehydrogenase ubiquinone 1 alpha subcomplex subunit 12): part of, IEA; IBA
- ndufa9 (NADH dehydrogenase [ubiquinone] 1 alpha subcomplex subunit 9, mitochondrial): part of, ISS
- ndufv1 (NADH dehydrogenase ubiquinone flavoprotein 1): part of, ISS; IBA; IEA
- ndufv2 (NADH dehydrogenase): part of, IBA; IEA

Genes annotated directly: part of, IBA (20):
DDB_G0267552 nad11 ndufs7 ndufs8 nad4L dgk DDB_G0285021 DDB_G0288155 nad9 DDB_G0280595 DDB_G0293480 DDB_G0278597 nad5 nad1 DDB_G0283889 DDB_G0272476 nad3 nad2 nad7 nad4

Genes annotated directly: part of, ISS; IBA (4):
DDB_G0284799, ndufa5, ndufa6, ndufs4

Identifier: GO:0045271
Synonyms: NADH dehydrogenase (ubiquinone) complex; NADH dehydrogenase complex (ubiquinone); NADH-Q oxidoreductase complex
Parent terms: is a NADH dehydrogenase complex; is a respiratory chain complex; is a transmembrane transporter complex
